Organism: Macaca mulatta
Source: Gene Ontology annotations
Aspect: biological process
Evidence codes: IBA biological aspect of ancestor

Genes annotated directly (1):
- TNFRSF14 (TNF receptor superfamily member 14): involved in, IBA

Further genes annotated to more specific terms (8):
ARG2, CD274, LOC100427967, LOC106993942, TARM1, TWSG1, VSIR, ZBTB7B

GO term: negative regulation of alpha-beta T cell proliferation
Any process that stops, prevents, or reduces the frequency, rate or extent of alpha-beta T cell proliferation.
Identifier: GO:0046642
Synonyms: down regulation of alpha-beta T cell proliferation; down-regulation of alpha-beta T cell proliferation; downregulation of alpha-beta T cell proliferation; negative regulation of alpha-beta T lymphocyte proliferation; negative regulation of alpha-beta T-cell proliferation; negative regulation of alpha-beta T-lymphocyte proliferation
Parent terms: is a negative regulation of T cell proliferation; is a negative regulation of alpha-beta T cell activation; is a regulation of alpha-beta T cell proliferation
Regulates: negatively regulates alpha-beta T cell proliferation
Child terms with annotated genes: negative regulation of NK T cell proliferation (1); negative regulation of CD4-positive, alpha-beta T cell proliferation (7); negative regulation of CD8-positive, alpha-beta T cell proliferation (1)
